Organism: Homo sapiens
Source: ChEA3, Enrichr query co-occurrence library
Content: the 300 genes that most often appear with the factor in gene lists submitted for enrichment analysis

Co-occurring genes (299):
NCOA3 EGR1 LCOR BCLAF1 BHLHE40 FEM1C POLR1B ZNF292 CHD6 ATRX ARID4B CTDSP2 PDPK1 CREBRF G2E3 PXDN DDIT4 NFAT5 KLHL24 POLR1G IL6ST COLEC11 BRWD1 MYSM1 DMTF1
PHIP AURKB INSL6 LRIG1 TAOK1 OSBPL8 PIK3R1 TXNIP NUFIP2 TRPM7 DUSP12 ATM HOOK2 ARHGAP5 RB1CC1 SLC25A36 JMY ARRDC3 QSER1 JUN PIK3C2A TCF7L2 CHD9 PRP4K ANKRD12
CCNT2 SIRT1 MIER3 GDF15 PRNP JMJD1C TNPO1 NRIP1 UBN2 GCC2 FOS SRCAP CDKN1A HHAT HOOK1 ZBTB41 EPRS1 HECA ROCK2 NR1D2 ZNF644 RICTOR INTS6 AKAP11 SLC38A2
LPP CHD1 SLC39A10 TET2 ZMYM2 PHC3 XRN1 JUNB ARID4A PHF20L1 ZNF148 SRSF11 SGK3 CDK6 PCDHB16 MAP3K1 AHCTF1 SREK1 BBX SLC38A1 SKIL RORA SOCS6 ZNF12 BMPR2
ABCA1 BRIP1 APC USP1 KDM3A TIA1 CAMSAP2 ATOSA KDM7A RFX7 MAP3K2 MYC SMARCAD1 THOC2 ATAD2B KMT2C MTF2 FAM76B PAPOLG N4BP2 STAG2 UGCG TRPS1 CEP350 MAP4K5
RANBP2 KMT5B ETS1 ARID5B DYRK2 ESCO1 PIGU PNISR KMT2E PPP1R12A MED13 PHF3 OXR1 BCL6 ZKSCAN1 GCLC RO60 MELTF ETNK1 MLF2 MORC3 ATF3 SP3 DNAJB14 PKN1
ZFHX3 SLC5A3 SMC4 PRKD2 MATR3 AKAP9 CCND2 PTP4A3 PRKCSH TMEM106B ARRDC4 OTUD4 WSB1 IFRD1 ARID2 MBNL1 SMG1 PLEKHA1 PTPN18 KLF9 USP47 GNPDA1 FOXN2 UHMK1 CISD2
NLRP6 REV3L OSER1 SMAD5 SLC4A7 ATP13A3 EDEM3 YOD1 VSIG2 KLF3 NKTR NF1 SUZ12 HELZ MBTD1 LUC7L3 RHOB INO80D ZMAT3 RYBP EEA1 ABCB1 VPS13A ADD3 THBS1
SRSF6 ZBTB10 TTC14 DHX36 EFNA2 ELK4 HNRNPU HBP1 MTX3 LRRC58 ZRANB2 CCNG2 VPS13C RAPGEF6 ZSWIM6 ZNF92 DDR2 PGAP1 PTBP2 INSL3 DDX3X PNN TOP2B ALCAM CCDC186
BAZ2B ID1 CEBPB TRIM33 DCUN1D1 SHPRH BPTF SACS ROCK1 TENT5A CLK4 ZFYVE16 MBNL2 ZFP36L2 ZBTB44 FAM117B PAG1 FZD9 ZNF260 PGM2L1 NIPBL ABLIM1 PTAR1 ITM2C FNDC3B
FOXP1 OGT FBXO30 KRR1 AGO2 SOS1 TNRC6B DST IVNS1ABP EPC2 PRPF38B ID3 THUMPD1 CCDC88A DICER1 LARP4 LNPEP SLC7A11 CLOCK IRS2 CITED2 ZHX1 ZEB1 GADD45B TPR
SPRED1 ERRFI1 SMARCA5 HIVEP2 DDX17 ITGAV TRIM2 MTHFD2 B3GNT2 ERBIN IER3 SLC19A2 MKLN1 BMAL1 SPAST SMAD4 ZNF654 BTG2 PPIP5K2 SF3B1 ZZZ3 CCPG1 ZBTB33 ITGB8

Transcription factor: RBAK (RB associated KRAB zinc finger)
